Organism: Homo sapiens
Source: Harmonizome dataset DISEASES Text-mining Gene-Disease Association Evidence Scores
Set type: disease
Association: gene-disease associations from automated text-mining of biomedical literature
Measurement: association by text-mining

Genes (1646):
TG, RET, CALCA, KRAS, NRAS, HRAS, SST, INS, TP53, MEN1, SMAD4, SLC5A5, POMC, PAX8, SMUG1, LGALS3, GAST, AKT1, GCG, CHGA, PTCH1, EGFR, CDH1, MUC1, CHST14,
CDKN2A, TPCN1, PTH, CCND1, CCK, SLC29A1, PRSS1, TSHR, MUC4, PPY, NKX2-1, CELA1, CASP3, CELA3B, PTEN, MSLN, BRCA2, CCKBR, CD44, SHH, BIRC5, SYP, GLI1, MTOR, VEGFA,
SSTR2, CDC73, IGF1, KRT19, ENO2, MMP2, IGF2, STAT3, MMP9, TGFB1, ERBB2, SRC, MET, SPINK1, BAX, IAPP, NOTCH1, PTGS2, PCNA, TPO, FOXE1, S100P, ZHX2, GHRH, GRP,
XIAP, PROM1, IGF1R, SMO, NTRK1, BCL2L1, MIR21, DCK, TNFSF10, NTS, CD24, CCKAR, PALB2, FN1, ZEB1, CITED1, TRH, S100A4, FOXM1, MUC2, TERT, CDKN1A, SSTR5, MIR221, PPARG,
ANXA5, PLAU, MUC5B, THRB, CEACAM6, PARP1, PALLD, CTNNB1, PSCA, SSTR1, RNASEH2A, VEGFC, CDH2, GNAS, KRT7, CRH, CDKN1B, VIP, ALB, ZG16B, ALPG, ALPL, ALPP, AFP, PTF1A,
SMAD2, AIP, ZNF135, CASP8, MIR222, GDNF, PTTG1, RRM1, CLDN4, TYMS, CXCL12, KRT20, PIK3CA, BRCA1, JUN, DPYD, MDM2, NR5A1, EIF2AK3, MMP7, FGF2, CALCB, SLC2A1, S100A6, CDK4,
GLP1R, HIF1A, CCDC6, HDAC9, IL32, NES, HSD3B1, ABO, CCNB1, SLC39A4, GLI2, SSTR4, PRKAR1A, THBS1, KDR, EZH2, GGT2P, RRM2, BHLHA15, TGFBR2, NUPR1, DNTT, PRSS3, NIT1, INSR,
ARTN, LSM1, EPCAM, DUSP6, SFN, NCAM1, CD34, PRL, XRCC1, MIR217, BRAF, GGT1, MUC6, CASP9, GFRA1, PEX6, TNF, REG3A, SSTR3, NR5A2, PTHLH, TIMP1, ABCG2, PTTG1IP, TYMP,
ERBB3, MUC16, CASR, PKM, CDX2, ATM, IGFBP3, CDA, LOX, FLT1, FGF1, MIR210, ADAT2, AKT2, RPS6KB1, TSHB, CCN2, PDX1, CD4, PTPRN, NGF, NCOA4, RPS15, CXCL8, HSP90AA1,
NKX6-2, CXCR4, HBA1, SDHB, TGM2, CA2, MLH1, MIR146A, TFF3, SPARC, ESR1, ANXA2, FSCN1, IL6, CPB1, IL1B, FUT4, H3-7, HBA2, LGALS1, RALB, OGFR, PSPN, SLC28A1, CDK2,
H3-3B, H3-3A, PTPN3, LUM, SLC2A2, NANOG, RAC1, ASCL1, TNFRSF10B, PLK1, HMGA1, RAC3, PTPRS, NONO, FOXL1, NEK8, CCND2, DPP4, TSPO, LCN2, CHEK1, SMAD3, ABCC8, L1CAM, BCL2L11,
FGFR2, CLDN7, S100A11, EPHA2, PIM3, GAPDH, FASLG, RASSF1, PIDD1, CLDN18, LRRC19, ERC1, TCIM, AURKB, GPC1, MAPK3, GCK, DCD, FOXP3, GDF15, NIBAN1, KRT8, RAP1GAP, DDIT3, FGFR1,
TAP1, AREG, CD82, SNED1, BCL2, CTSB, NRP1, SDHD, PMS2P3, STK11, REG4, WDR3, RREB1, DNMT3B, GART, TSPAN8, EML1, RB1, ALCAM, TIMP2, NFKBIA, TMPRSS4, HK2, KIF27, TFPI2,
AGR2, ABCB1, SNAI1, EBAG9, IGFBP2, AMD1, CDK6, TOP1, ICAM1, KIF20A, IL2, HNF4A, EIF4EBP1, HBEGF, MKI67, F3, UPRT, SPP1, SLC5A8, SMURF1, BSG, TGFBR1, FOXA2, GADD45A, GSTT4,
SMAD7, CHGB, GSTT1, SOD2, TM7SF2, COL18A1, DYRK1B, CHMP1A, DNMT1, CXCR2, CRP, FSCN3, ENO1, ZEB2, CSF2, SOX2, CD68, PEBP1, HSPA4, CDKN1C, CTSE, REN, DIO1, RALA, YAP1,
F2RL1, FHIT, TFG, CYP11B2, MSH2, NDRG1, RASAL1, GIP, MRPS31, HLA-A, MMP14, CAV1, FOS, DIRC3, CPE, FSCN2, MST1, AKAP9, MGAT4B, MIR10B, SMAD6, HMX1, IL24, RECQL, CALM3,
CALM2, RAD51, PTCH2, PARPBP, CTRB1, ID1, XRCC3, ILK, CALM1, CXCL14, OSBPL5, CFTR, HIF3A, TP53INP1, PRKD1, MRPL48, MED29, BMI1, PAK1, PCSK2, CLDN1, PROK1, WNT5A, CDK1, HEY1,
ARG2, TXNRD2, MLANA, PLG, NLRP9, RPE, TNS1, CREB1, S100A2, HPSE, CACYBP, LGALS7, ASPSCR1, ID3, IL1A, GATA6, H2AX, SEL1L, CDC37, MMP1, GNRH1, AXL, GSTM1, IFNA1, DCLK1,
LEP, GSTA4, STC1, GAD2, LCK, PKN1, FGF7, KLF4, SIRT1, NRTN, MDK, ACTB, ANXA1, REG1A, HPR, OLFM4, ACVR1B, ADCY2, BNIP3, GSTA3, MPZL2, EZR, GSTA2, HES6, NLRP2,
B3GALT6, PTN, RELA, ERBB4, MGAT4A, CDC25B, NIM1K, VEGFD, DIABLO, QSOX1, IHH, HDAC1, GSTA1, HP, CTRB2, NR0B1, TBX1, NPTX2, GSK3B, HHIP, MARVELD2, ALOX5, MAPK8, ABCC3, CCN5,
STAT1, KIF7, ACTG1, CDC42, BECN1, STT3A, ADGRE5, AURKA, TMSB10, HES7, COPS5, PICALM, ITGB1, STAR, TAC1, MIR100, PSMB6, TTR, ABCC1, OGG1, MARVELD3, PXN, GRPR, NDRG2, KAT5,
DAAM2, GSTP1, DECR1, MRPL28, RUNX3, ZNF22, AGER, KRT18, TBC1D8, BGLAP, CYP11B1, SCTR, SCGN, SEBOX, B3GAT1, F8, NQO1, NOP14, MAGEA3, IGHV3-30, NF1, CYP21A2, ECM1, CEL, TBX4,
ZNF493, ZBED2, SUCO, OR4K5, ELFN2, CDC25A, RIOK3, CEACAM1, RNASE1, XRCC2, USP22, MIR183, GAGE1, LYPD1, PDCD4, FMNL3, NME5, BTC, SDF4, LDHA, MYC, GIPC1, RTRAF, JAK2, RPS6,
CBX7, MAL2, INSM1, TIMP3, BIRC2, ZBTB26, RXRG, FLT4, RTP2, PTPRJ, MRC2, SDHC, JAG1, PNLIPRP1, HK1, ABCC5, SLC26A4, PGR, ZNF415, MIR95, TUSC3, NPS, CSK, SERPINB3, SNAI2,
IKZF3, PDGFB, MIRLET7D, CHEK2, CPN1, MNX1, IRS2, MT1G, SOX9, PKLR, DZIP1, TNFRSF6B, MIR17, CLPTM1L, ELAVL1, CD86, SLC44A4, TRIM29, FATE1, DCTD, SUFU, GJA1, TGM4, RTN4IP1, CRYZ,
NOCT, PDGFRB, RHOB, FASN, HMGA2, STK36, GFAP, PRKAR1B, MSH6, DKK3, CTNND1, TXN, ANGPT2, CCL2, ESR2, CD9, TGFA, MRO, FTH1, ADAMTS8, HNRNPC, DLL1, GLB1, QPCT, LPAR2,
AXIN1, PRKD2, SIAH1, TJP2, SERPINB1, DIO2, FRMD6, TIMM17A, FFAR1, PTPN13, GAS6, TRPM5, MIB1, TMEM11, ADAM9, WNT7B, ZNF20, ZNF121, REL, SHBG, MBD1, TWIST1, KLF10, TTLL4, GPX5,
GLI3, SFRP1, IGFBP6, GPX1, KITLG, NR3C1, CYP1A1, GPX4, RPIA, CCL20, FOXO1, ALDH1A1, PYY, ITGA2, EIF3F, MTHFR, RPH3AL, CUX1, TWIST2, HLA-B, MUC17, PRDX2, ERCC1, POU2F2, DCT,
WNT9B, SPRY2, PGLS, PDPN, DAAM1, TRPC6, SLC35F6, MAP2K4, PGK1, FTL, SLC25A32, FMNL2, ERICH1, S100PBP, SKP2, HNF1A, CDAN1, PRDM2, TRPM8, HNRNPDL, CEACAM5, MAP4K1, CCNB2, ZC3H7A, NR4A1,
RHBDF1, FAT2, FCGBP, SLC16A1, MSX2, PGRMC1, FAT1, RNF43, CDC25C, WNT2B, IGFBP1, CDH3, NAPSA, MAP2K2, JUND, MAP2K1, PLA2G1B, CAT, MSN, FOXH1, CXCL1, NFATC2, CTRC, TGFB2, TRAF3,
ADM, PTPN11, WNT8A, RDX, RAD54L, INHA, GFRA3, TF, FMNL1, KIF4B, RGL3, UBE2D4, ETS1, PAX4, CCND3, PRRC2A, MAP1LC3B, IGF2BP3, NSD3, WNT6, PTMS, CTSS, TRIM33, MAPK8IP1, PRDM15,
THRA, CA3, SOX17, EEF1D, EFNA2, AURKC, DNAH8, ADCYAP1, SULF1, FURIN, NRP2, POU5F1, NOTCH2, MMP11, REG1B, WNT8B, NOTCH2NLA, AKT3, SULT2A1, WT1, IGHG1, SMS, GRID2IP, TIGD5, ZC3H3,
DZIP1L, PCDHB2, CBLN3, BHLHE41, KISS1, NEUROD1, KSR1, ALK, CFLAR, JDP2, CUZD1, PTER, LYPD3, TYRO3, SERPINE2, ODC1, PSME3, HOXB7, AIFM1, DDI2, DHH, DNAJA1, SKP1, TCEAL4, PGF,
ATP12A, ANXA3, ANXA8, ATP4A, UPP1, TIMM44, EPHA3, CCN1, PDPK1, IDH1, ARHGAP9, CXCL10, IFNA2, ARPC1A, PENK, ICA1, LGALS9C, WBP4, TMEM204, BIRC3, C6orf62, UCK2, CDC50CP, MRPS7, WWTR1,
FUT8, MGAT5, BHLHE40, NKRF, TRPM7, PDE11A, TNC, TSPAN1, RABIF, TMEM184C, CA9, ANKRD11, FANCC, SRGAP1, KLK10, NEUROG3, MADD, HGF, SCEL, DAP, DIRAS3, PAK4, RALGDS, TP73, LYVE1,
SMARCA4, MLEC, FOXA1, TLE4, ATG5, IL13RA2, G6PC2, VAV1, CPSF2, SEM1, FDX1, MTHFSD, MAP4K3, GPR52, HLA-C, MIRLET7C, GAGE12I, PRKN, WNT10B, KLRK1, YPEL1, DIAPH2, MKRN2, ATIC, DDX53,
S100A8, NCOA1, KCNJ11, WEE1, ZNF367, F2, HS6ST2, MIR145, PPIA, SPHK1, SP1, PGPEP1, OPTC, NT5C1B, DEFB114, MTMR4, SLC30A8, FLNA, UBE2I, SLC5A7, HK3, TXNIP, PTPN6, TFF2, CD5,
P2RX7, ZNF462, OTUD1, LHX2, GADD45GIP1, MLN, ZNF35, GP2, CREM, NT5E, YTHDC2, USP30, SLC43A3, UBR2, VNN1, BAG3, MIR212, TRIM58, SDC2, HDAC2, UCP2, TMEM115, CA12, FGF20, EPS8,
MAP3K7, UMPS, DHRS3, PHB1, MTA2, GHRL, CEACAM7, NTSR1, OR4C12, CYP4F12, SERPINA1, PTPN12, TDG, PDZRN4, SLC29A2, MLNR, NSF, ANGPT1, KRT5, NDOR1, ANKRD46, IRF1, ALOX12, SLCO2A1, KISS1R,
USP9X, CCN4, MT1X, SEC62, EPHB2, ITGA6, H4C3, H4C2, H4C1, H4C6, H4C5, H4C4, H4C12, H4C11, H4C9, H4C8, H4C15, VEGFB, DUOX1, MIR10A, FOXR1, H4C14, CD163, PPIP5K1, H4C13,
H4C16, SERPINB6, MTAP, EFNA3, GATA4, TBX2, EGR1, DEUP1, SMIM19, ANG, PTGR3, ANKRD22, CARD17P, POU5F1B, F10, VMP1, LTF, CTSD, HSD3B2, TNFRSF1A, SOCS3, BEND4, VHL, NOX4, SMAGP,
HMGB1, ABCC4, PCSK7, FBN2, FUT6, NMB, RCC1, GDI2, AR, MAP4K4, RNASE2CP, HPGD, IL10, HID1, UBE2E1, APOC1, PER1, RPS8, CDKN2B, B3GALT2, CEACAM4, LAMB2, FGFBP1, MIR31, KTI12,
CYP24A1, LGALS3BP, HES3, NLRP8, UBE2C, FOXF1, TMPRSS3, HEY2, RYK, S100A10, GJA4, CD40, CALB2, CASP7, ARID1A, FLT3, HNRNPA2B1, ERN1, DHX35, NPY, MDFI, RAB3A, RELB, RASSF10, MIR190A,
CTSL, WWOX, SNAPC4, IL4, CTDSP1, HPCAL1, GGT6, PAK5, DLL4, MPIG6B, YTHDF2, SYT4, MIR197, FMN2, DIAPH1, GADD45B, HNRNPK, NUCLEOLIN, FRMD1, HNRNPCL1, MCM7, SLC30A10, CKS2, SPEN, LDB1,
CYP2B6, CHCHD3, FASTK, GSN, FGFR4, CTLA4, HHAT, AGTR1, GGTLC1, WNT7A, PCIF1, PAM, BMP2, PER2, GAL, XAF1, EBF3, THEM5, MIR96, FXYD3, MIR130B, NTRK3, SNAP23, ZBTB10, TFE3,
UBE2E3, IMPACT, ITGAM, HMGB2, PROK2, STRN, ACP3, ACTR1A, NKD2, EMSY, PLEKHG2, BMP4, APLP2, EPHA7, SSH3, PRB2, NDUFS8, SYCN, PPP1R1B, CRABP1, LYN, CD151, ADAM17, KPNA7, PTGER4,
FAM133B, CNTN6, GCNT3, CAV2, MUL1, RGS16, FOXD4L1, FOXD4L3, GOT2, ACVR2A, CTTN, DKK1, FOSL1, NNMT, CIITA, TKTL1, IL1R1, RHOU, VPS50, IRF2, PWP1, GFRA2, PDE1C, HCK, SSR2,
OR13C4, PLCB3, CALR, HHIPL2, COXFA4L2, GZMB, AXIN2, S100A3, OGT, APC, FGF5, UBE2G2, ASMT, MAPK1, TAX1BP3, CDH4, DOK6, MIR187, WNT11, VDR, MUC15, CD74, GC, RASSF2, LTB4R,
LOXL2, ZNF197, ARHGAP27, ING4, ARHGAP23, MMP3, EIPR1, FOXC2, BIRC6, ISL1, RARB, WNT5B, IQGAP1, CSN1S1, PPIG, VANGL1, WNT9A, TOP2A, WNT3A, NPR1, BCL10, IARS1, C1QBP, PTPRD, GUCY2C,
RBM15, FHOD1, CPA6, EDNRA, PTPA, ROBO1, EIF4E, EPHB4, MBD3L2, ATF4, VASH1, CIB1, LGALS4, PAGE5, CCL21, CCR6, REM2, NCOA6, PTPRC, NGFR, IDH2, SCAMP1, PNLIP, GGT5, BUB1,
CXCR1, DAPK1, RNF13, AMY2A, DHFR, PDGFRA, TNKS2, DOCK10, ACBD5, DGCR8, SERPINE1, FZD6, ADH1A, EEF1A2, CDC7, DDA1, DUOX2, ELF3, CEACAM8, MIRLET7B, SELE, NFAT5, VAMP5, HEYL, INTU,
TNFSF14, FAXDC2, CDC20, RPSA, DICER1, EXO1, HNRNPA3, DES, ULBP2, MACROD1, MEMO1, VGLL4, AK6, GSDMD, SRY, SLC16A5, SOX15, FAT3, RUNX2, CPA1, KLK7, MC2R, WRN, TEAD1, CCSER1,
BCL9L, TOB1, TCF4, SLC34A2, ZGLP1, SSH1, SPRED3, CCNG2, FOXP2, HGFAC, LGALS7B, SSBP2, CENPE, SYN1, STK33, ACD, EPHA5, DIAPH3, RLN2, RGL2, LAS1L, SSH2, ARHGAP12, NPTX1, TPX2,
SDHAF2, TMEM127, SDHA, GHSR, CD99, DRD2, CLDN5, COX4I2, SAG, NEU2, EGLN1, HRH2, PANX1, RASSF7, PPEF1, CADPS, RASSF8, ASCL2, CSNK1G2, NPBWR1, SYT5, GOLGA3, PPP2R5B, BRSK2, HOXC4,
SCRT1, RFX3, DCUN1D1, ZFHX4, TIMM8B, NEFM, SDHAF1, MIR211, NAP1L4, TOM1L1, CDK2AP2, EPAS1, ARMC3, KLK8, PCDHGA10, ADAP1, PAM16, NRXN2, SLC16A9, RHO, ATG4C, ACTR1B, DAXX, SLC16A6, RASSF5,
NKAPD1, PRG1, MAX, PDYN, CYP2W1, SPATA19, SERPINA6, LUZP4, PLEC, NPW, GLRX, CX3CL1, PTPRF, CBLN4, RNF175, GHRHR, RERG, MYCN, FIGNL1, SGK3, HTR2B, LINC00207, CX3CR1, GPD2, SCG2,
BAD, SPRY1, VGF, PHOX2B, CYP11A1, SYT7, RPS21, VAMP2, ZCCHC12, RAB18, KCNJ15, NOB1, FER1L4, SLC7A4, MAN1A1, GNAI3, POU4F2, ACTN4, AVP, DDB1, HOOK3, KRT17, EIF4EBP3, PHLDA2, TRAK2,
PSMD11, SYT3, CLTRN, UPK2, NAALADL1, SLITRK5, SFTPB, GNAI2, VAMP1, CSNK2B, IER3, XKR4, PDSS1, SNX5, CLIC3, CDC42BPA, HSD17B6, PSMA3, KIF1A, SERPINB5, KCNJ5, SDCBP2, UCN3, CHRNA4, NMI,
TARBP2, PSMB2, GLUD1, UQCRB, CLEC4D, TNFRSF10A, TULP3, SENP3, ARF4, PRDX4, TCF21, SLA, CYP17A1, HOOK2, MAML3, KCNJ3, ECT2, ASAP2, FH, GOLGA5, CPEB4, TIPIN, PHLDA1, NOTO, MMP25,
DEFB129, INTS5, CBX4, CYB5A, NPDC1, YJU2B, SLITRK6, OPN4, KIF1B, BMP5, LIMD2, HTATIP2, ECH1, LRP1B, NPPA, IER5, SNIP1, GABRR1, NPB, PLEKHG3, GUK1, DDC, FLRT3, KCNQ1, ABL2,
PSME2, KLF17, HOXD13, TAF12, SOX4, DOK4, CAP1, RLBP1, CAPZB, GABRP, DNAJB11, POR, IFNA21, DUSP5, KDM5C, MYO10, PSMC3, TESC, PLOD3, CCNE2, SLC5A6, IFNA17, AMBRA1, NDRG3, FSHB,
DESI2, PPP2R1B, PIH1D2, VIPR1, SLC28A3, UBN1, GPR161, SCG5, MGMT, PRAME, SORBS2, POU1F1, USP11, PDE8B, MCM3, BTF3, HIPK1, CAMK2D, RBSN, CREB3L2, TRIM2, HADH, CYP20A1, POU3F4, CALB1,
AGO2, MBOAT2, CTAG2, TXLNG, NACA3P, PAPSS1, KCTD11, CD101, SIN3B, HSD17B1P1, LHCGR, DOHH, ZFP36L2, MAP3K2, GDI1, AP1M2, LIN28B, PRRX1, NALCN, CSH1, SH3GLB1, NAGS, PPM1E, HNF1B, FAM3B,
ADRA1D, IRAG1, PRDX5, WNK2, EGLN3, RBFOX3, ARHGAP20, SOCS6, GRN, COX4I1, CSH2, NTF4, CRABP2, AP2M1, ADAM15, RAB2A, RNF31, VSX1, LATS1, PTS, HNRNPF, HINT1, TTL, PTPN21, MAP2K6,
PDE3B, EDIL3, RNF7, GET3, NR2F2, UPK3A, SOX6, SV2C, HMGN2, EPHA1, MKNK2, MAP3K10, EPHA4, MAP9, CRX, GIPR, MIR192, NMNAT2, ONECUT1, EXOC2, ITGAV, STX1A, SHB, RALBP1, HSD11B2,
CCN3, RAB3D, C2, GJD2, HDAC10, PCSK1, CETP, VIM, CBLN1, SNTB2, SV2B, TRPV2, ADAM8, CGB7, CGB5, NLRP11, ARF1, MAP2, SYT1, TH, PDCD5

Gene set: endocrine gland cancer
An organ system cancer located_in endocrine system that is characterized by uncontrolled cellular proliferation of the hormone producing glands of the endocrine system. (Human Disease Ontology, DOID_170)
